# peptidoglycan L,D-transpeptidase activity

Organism: Escherichia coli K-12
Source: Gene Ontology annotations
Aspect: molecular function
Evidence codes: EXP inferred from experiment; IBA biological aspect of ancestor; IDA direct assay; IEA electronic annotation

Catalysis of the reaction: 2 a peptidoglycan dimer (tetrapeptide) + 3 H2O = a peptidoglycan tetramer with L,D cross-links (L-Lys-D-Asn-L-Lys) + di-trans,poly-cis-undecaprenyl diphosphate + 4 D-alanine.

Genes annotated directly (6):
- ldtA (L,D-transpeptidase LdtA): enables, EXP PMID:17369299; IDA PMID:17369299; IBA; IEA
- ldtB (L,D-transpeptidase LdtB): enables, EXP PMID:17369299; IDA PMID:17369299; IBA; IEA
- ldtC (L,D-transpeptidase LdtC): enables, EXP PMID:17369299; IDA PMID:17369299; IBA; IEA
- ldtD (L,D-transpeptidase LdtD): enables, IDA PMID:18456808; IDA PMID:27767957; IBA
- ldtE (L,D-transpeptidase LdtE): enables, IDA PMID:17369299; EXP PMID:18456808; IBA; IEA
- mrdA (peptidoglycan DD-transpeptidase MrdA): enables, IDA PMID:6297485; IBA

Identifier: GO:0071972
Parent terms: is a serine-type carboxypeptidase activity
